Disease: Barrel chest
Species: Homo sapiens
Database: DisGeNET, all sources
UMLS: C0264172
Class: Finding

Score 0.1 to 0.3 (18):
ACAN, COL2A1, FUCA1, HRAS, LBR, LRP5, TNFRSF11B, TRAPPC2, WNT7A, TRIP11, EIF2AK3, CHST3, CILK1, DYM, TRPV4, P3H1, RAB33B, TMEM67
